LINC03040 (Homo sapiens): relations recorded in curated interaction databases

LINC03040 interacts with HNRNPK (BioGRID) [PMID 32296183]; TRIM25 (BioGRID) [PMID 29117863].